# beta-ketothiolase deficiency

Organism: Caenorhabditis elegans
Source: Alliance of Genome Resources disease annotations
Evidence codes: IEA electronic annotation

An amino acid metabolic disorder characterized by inability to process isoleucine and ketones, has symptom recurrent ketoacidotic attacks in infancy marked by vomiting, lethargy, dehydration, and seizures, and has material basis in mutation in the ACAT1 gene of chromosome 11q22.3 responsible for producing the ACAT1 enzyme in mitochondria, which processes isoleucine and ketones.

Associated genes (2):
- T02G5.7 (Acetyl-CoA C-acetyltransferase): implicated via orthology, IEA based on ACAT1 (Hsa)
- kat-1 (Acetyl-CoA acetyltransferase homolog, mitochondrial): implicated via orthology, IEA based on ACAT1 (Hsa)

Identifier: DOID:14723
Synonyms: 2-alpha-methyl-3-hydroxybutyricacidemia; 2-methyl-3-hydroxybutyric acidemia; 2-methyl-3-hydroxybutyricacidemia; 3-alpha-ketothiolase deficiency; 3-Alpha-Ktd Deficiency; 3-Alpha-Oxothiolase Deficiency
Parent terms: is a autosomal recessive disease; is a amino acid metabolic disorder
